decreased mRNA splicing, via spliceosome, intron-specific
Schizosaccharomyces pombe, PomBase single-locus phenotype annotations

A cellular process phenotype observed in the vegetative growth phase of the life cycle in which mRNA splicing via the spliceosome takes place normally for some, but is decreased for other, specific introns.

Identifier: FYPO:0003244
Synonyms: differential pre-mRNA splicing defects; intron-specific abnormal mRNA splicing, via spliceosome during vegetative growth; intron-specific abnormal nuclear mRNA splicing, via spliceosome; intron-specific mRNA splicing defects
Parent terms: is a decreased mRNA splicing, via spliceosome
Child terms with annotated genes: decreased splicing of mRNA introns with low A/U content (2); decreased splicing of mRNA introns with nonconsensus cis-splicing sequences (1); increased intron retention (17); decreased splicing of introns with branch point-distant 3’-splice site (3)

Genes whose perturbation gives this phenotype (15):
- bmc1 (Bin3 family regulator): bmc1delta (deletion, gel electrophoresis) PMID:37403782
- cay1 (cactin): cay1delta (deletion, quantitative PCR) PMID:28947618
- cwf12 (protein Cwf12): cwf12delta (deletion, Other) PMID:38833506
- cwf19 (protein Cwf19): cwf19delta (deletion, Other) PMID:38833506
- hub1 (ubiquitin-like protein modifier Hub1): hub1-1 (amino_acid_mutation, Knockdown, cell growth assay) PMID:28947618
- prp11 (ATP-dependent RNA helicase Prp11): prp11-AAAA (amino_acid_mutation, Not assayed or wild type, gel electrophoresis) PMID:22064476
- prp2 (U2 small nuclear RNA auxiliary factor small subunit, U2AF-59): prp2-1 (unknown, Not assayed or wild type, Other) PMID:38833506; prp2-C387Y (amino_acid_mutation, Not assayed or wild type, gel electrophoresis) PMID:23754748
- prp4 (serine/threonine protein kinase Prp4): prp4-as2 (amino_acid_mutation, Not assayed or wild type, Other) PMID:26730850
- saf1 (splicing-associated factor Saf1): saf1delta (deletion, Other) PMID:38833506
- saf5 (protein saf5): saf5delta (deletion, Other) PMID:38833506
- sde2 (splicing regulator Sde2): sde2delta (deletion, quantitative PCR) PMID:28947618; sde2(AAKGG) (amino_acid_mutation, Not assayed or wild type, quantitative PCR) PMID:28947618; sde2(GGMGG) (amino_acid_mutation, Not assayed or wild type, quantitative PCR) PMID:28947618
- smn1 (SMN complex subunit Smn1/Gem1): tdSMN (fusion_or_chimera, Not assayed or wild type, transcript expression level) PMID:20400941
- snu1 (ncRNA): snu1-U3C (nucleotide_mutation, Not assayed or wild type, gel electrophoresis) PMID:8665408; snu1-A1C (nucleotide_mutation, Not assayed or wild type, gel electrophoresis) PMID:8665408; snu1-A1G (nucleotide_mutation, Not assayed or wild type, gel electrophoresis) PMID:8665408
- SPOM_SPAC1705.02 (uncharacterized protein): SPAC1705.02delta (deletion, Other) PMID:38833506
- tls1 (splicing factor Tls1): tls1delta (deletion, quantitative PCR) PMID:25245948

Further genes annotated to more specific terms (14):
- slu7 (splicing factor Slu7)
- rtf2 (DNA replication termination factor Rtf2)
- red1 (protein Red1)
- gih35 (ATP-dependent RNA helicase)
- nrl1 (NRDE-2 family protein)
- gpl1 (Gpl1-Gih35-Wdr83 complex RNA-binding subunit)
- mtl1 (exosome RNA helicase subunit Mtl1)
- rrp6 (exosome 3'-5' exoribonuclease subunit Rrp6)
- wdr83 (WD repeat-containing protein)
- wbp4 (WW domain-binding protein 4)
- ctr1 (protein ctr1)
- tom70 (TOM complex subunit Tom70)
- SPOM_SPAC30D11.14C (RNA-binding protein)
- pht1 (histone H2A.Z-like protein Pht1)
